Set: Donepezil
Species: Homo sapiens
Database: Enrichr library IDG Drug Targets 2022
Set type: protein targets of a drug or compound
Resource: https://drugcentral.org/

Genes (10):
- CHAT (choline O-acetyltransferase)
- BCHE (butyrylcholinesterase)
- SIGMAR1 (sigma receptor chaperone 1)
- HRH3 (histamine receptor H3)
- KCNH2 (potassium voltage-gated channel subfamily H member 2)
- SLC6A4 (solute carrier family 6 member 4)
- BACE1 (beta-secretase 1)
- MAOB (monoamine oxidase B)
- ABCB1 (ATP binding cassette subfamily B member 1)
- ACHE (acetylcholinesterase (Yt blood group))
